# tRNA wobble adenosine to inosine editing

Organism: Bos taurus
Source: Gene Ontology annotations
Aspect: biological process
Evidence codes: IBA biological aspect of ancestor; IEA electronic annotation

The process in which an adenosine at position 34 of a tRNA is post-transcriptionally converted to inosine. The wobble nucleoside of the tRNA sequence  (position 34) corresponds to the first position of the anticodon.

Genes annotated directly (1):
- ADAT2 (adenosine deaminase tRNA specific 2): involved in, IEA; IBA

Identifier: GO:0002100
Parent terms: is a tRNA wobble base modification; is a adenosine to inosine editing
